Clorgiline
Homo sapiens, DSigDB

Evidence: PubChem bioassay activity

Targets (4):
- CYP1A2 (cytochrome P450 family 1 subfamily A member 2)
- CYP2C19 (cytochrome P450 family 2 subfamily C member 19): Potency 2.5119 uM; Potency 5.0119 uM
- CYP2D6 (cytochrome P450 family 2 subfamily D member 6 (gene/pseudogene)): Potency 0.3981 uM; Potency 1.9953 uM
- TSHR (thyroid stimulating hormone receptor): Potency 10.0 uM
